LORPIPRAZOLE
Homo sapiens, Probes & Drugs

Targets (10):
- ADRA1A (adrenoceptor alpha 1A): antagonist
- ADRA1B (adrenoceptor alpha 1B): antagonist
- ADRA1D (adrenoceptor alpha 1D): antagonist
- ADRA2A (adrenoceptor alpha 2A): antagonist
- ADRA2B (adrenoceptor alpha 2B): antagonist
- ADRA2C (adrenoceptor alpha 2C): antagonist
- HRH1 (histamine receptor H1): antagonist
- HTR2A (5-hydroxytryptamine receptor 2A): antagonist
- HTR2C (5-hydroxytryptamine receptor 2C): antagonist
- SLC6A4 (solute carrier family 6 member 4): antagonist
